Organism: Homo sapiens
Source: ChEA3 tissue library, retina
Content: genes co-expressed with the factor in samples of this tissue

Co-expressed genes (300):
F2RL3, DELEC1, PRDM14, SLC22A25, RP11-551L14.4, TMEM236, AMD1P4, HTR3B, TMPRSS12, SUCLG2P4, IZUMO1, SPP2, SIGLEC8, CLLU1, IGFL2, EFCAB3, C2orf81, LCN15, LHFPL5, XRCC2, NXNL2, TMEM213, AC007040.11, RP11-10O17.1, KLRG1,
SMIM31, ANKUB1, AP002962.1, PGBD2, AL365202.1, REDIC1, TMPRSS11B, CYP3A5, AC010980.2, HLA-L, ZBP1, CASP16P, LINC00680, LDHAL6CP, ENPP7P8, RASEF, FOXL2NB, CHST6, GOLGA2P11, SH2D6, LILRA2, B4GALNT2, MOGAT3, LCLAT1, FBXO24,
TEX35, NPAP1, LRRC74B, EFCAB5, C5AR2, RP11-536C10.3, RP11-229P13.2, SPINK9, PCDHB1, ASB3, MTCYBP14, LILRB4, RDH16, SFT2D2, FAM228B, METTL8, TCF23, RP11-646I6.3, DLEU1, KCNV1, TCEANC2, RP11-9J18.1, ERVW-1, TMC2, DHRS2,
SRD5A1, TAF8, POU5F2, CPN2, TTC34, ACSBG1, SPATA6L, HNRNPA1P54, KIAA1328, RP11-484L7.2, MTO1, CTCFL, SPN, CHP2, IDO2, ZKSCAN3, CCDC83, ACBD7, IQCF3, CCDC30, SIDT1, CYB5R4, PCDHA4, USHBP1, ALG11,
FRK, RP11-15G8.1, CCDC125, NBPF9, HLA-DQA1, CATSPERB, RP5-1198O20.5, A1BG, C2orf92, FCAR, SLC35E3, CYB5R5, APELA, RP11-307A17.2, PGM5P2, RP11-15J10.8, CMSS1, GAPT, HELB, ZNF556, SLC3A1, SLC22A11, IL12RB1, CCDC90B, PPP5D1P,
NOTO, RP11-226E21.4, AC004980.9, FER1L5, GBP5, RP11-402K9.1, ZNF26, AC008072.1, CFAP69, TPTE2P2, ZNF850, TECRL, SFXN2, GK5, TLR10, TPH2, ZBTB8B, KLRD1, ADAM32, NANOG, PATE4, MTRFR, CYP1A2, FAM241A, AC008132.13,
KYNU, KCNMB1, RP11-386I23.1, FAM153CP, HYKK, ABO, KIAA2012, ASB4, ASB18, LINC02898, ASPA, SACK1F, WDPCP, NME7, SHISAL2A, MYORG, VWA5B1, CFAP251, AC004076.7, RP11-749H20.3, SLC5A9, KPNA5, RP5-1063M23.3, MORC4, MS4A2,
FBXO15, CCDC38, INO80C, ODF2L, CCDC122, SZT2, ACSM2A, RHD, XAF1, CCDC169, IGSF6, ADGRD1, NOX5, CLN5, PRDM7, SERPINA10, SCIMP, FIRRM, FCRL3, EPPIN, MIPOL1, SLC18A1, RP11-286N22.8, SAMD3, CYP46A1,
ANKRD20A19P, DIPK2B, GRAMD4P3, CHST12, RP11-849H4.2, CFAP74, IKZF3, CD6, CA5A, RP11-169L17.3, ARHGAP15, SLC2A5, SLC52A1, AC073065.3, PNLIPRP1, WHAMMP3, INKA2, ZC3H12D, MARCKSL1P2, ZC3H11D, INTU, OR7A5, CORIN, TCAF2, ASTN2,
CYP4A11, ALG14, DYNAP, CLEC4E, METTL21EP, CTD-2206N4.4, MORN3, FGD2, NFX1, CLEC3A, CFAP107, CFL1P1, CFLAR, TMEM212, REL, ANKRD36BP2, NEDD4, GPR82, RP11-346I3.2, FSIP2, RPS6KA5, POTEC, IQANK1, RP5-1000K24.2, FFAR2,
SULT1B1, IYD, SH2D3A, MYLK3, GLB1L3, RBM28, SLC25A45, MCM9, VNN3P, APOL4, ESYT3, PLG, TNFRSF9, ANKLE1, ZNF19, GYG2P1, ORC4, DNAH12, KLF8, FCRL5, ZNF670-ZNF695, GBP6, ATP5F1AP10, C12orf60, ACSM2B,
CTB-159G17.3, TMEM182, TAC4, PUS7L, GPR141, AKR1B15, TMEM45A, RGS13, BCL2L14, EPS15P1, RP11-504P24.3, ANXA13, LST1, DNAJC10, GTSF1, HTN1, VPS13B, HSPBAP1, TBC1D8B, AP4S1, WTIP, SLC22A20P, WHAMMP2, HYAL4, KATNAL2

Transcription factor: LIN28A (lin-28 RNA binding posttranscriptional regulator A)
